TRPC3
Homo sapiens, Harmonizome dataset Pathway Commons Protein-Protein Interactions

transient receptor potential cation channel, subfamily C, member 3. The protein encoded by this gene is a membrane protein that can form a non-selective channel permeable to calcium and other cations. The encoded protein appears to be induced to form channels by a receptor tyrosine kinase-activated phosphatidylinositol second messenger system and also by depletion of intracellular calcium stores. Two transcript variants encoding different isoforms have been found for this gene. [provided by RefSeq, Oct 2011] (NCBI Entrez Gene Database, 7222)

Link: http://www.ncbi.nlm.nih.gov/gene/7222
Set type: interacting protein
Association: protein-protein associations from low-throughput or high-throughput protein-protein interaction data
Measurement: association by data aggregation

Genes (128):
- ACTA2 (actin alpha 2, smooth muscle)
- ACTG2 (actin gamma 2, smooth muscle)
- ACTN2 (actinin alpha 2)
- ACTN3 (actinin alpha 3)
- AKAP9 (A-kinase anchoring protein 9)
- CALD1 (caldesmon 1)
- CALM1 (calmodulin 1)
- CAMK2A (calcium/calmodulin dependent protein kinase II alpha)
- CAMK2B (calcium/calmodulin dependent protein kinase II beta)
- CAMK2D (calcium/calmodulin dependent protein kinase II delta)
- CAMK2G (calcium/calmodulin dependent protein kinase II gamma)
- CNGA1 (cyclic nucleotide gated channel subunit alpha 1)
- CNGB1 (cyclic nucleotide gated channel subunit beta 1)
- CPLX1 (complexin 1)
- CSNK1A1 (casein kinase 1 alpha 1)
- DES (desmin)
- DLG4 (discs large MAGUK scaffold protein 4)
- DMD (dystrophin)
- FKBP1A (FKBP prolyl isomerase 1A)
- GNA11 (G protein subunit alpha 11)
- GRIN1 (glutamate ionotropic receptor NMDA type subunit 1)
- GRIN2A (glutamate ionotropic receptor NMDA type subunit 2A)
- GRIN2B (glutamate ionotropic receptor NMDA type subunit 2B)
- GRIN2C (glutamate ionotropic receptor NMDA type subunit 2C)
- GRIN2D (glutamate ionotropic receptor NMDA type subunit 2D)
- ITGA1 (integrin subunit alpha 1)
- ITGB5 (integrin subunit beta 5)
- ITPR1 (inositol 1,4,5-trisphosphate receptor type 1)
- ITPR3 (inositol 1,4,5-trisphosphate receptor type 3)
- LMOD1 (leiomodin 1)
- MAPK1 (mitogen-activated protein kinase 1)
- MAPK3 (mitogen-activated protein kinase 3)
- MX1 (MX dynamin like GTPase 1)
- MYBPC1 (myosin binding protein C1)
- MYBPC2 (myosin binding protein C2)
- MYBPC3 (myosin binding protein C3)
- MYH11 (myosin heavy chain 11)
- MYH3 (myosin heavy chain 3)
- MYH6 (myosin heavy chain 6)
- MYH8 (myosin heavy chain 8)
- MYL1 (myosin light chain 1)
- MYL12B (myosin light chain 12B)
- MYL2 (myosin light chain 2)
- MYL3 (myosin light chain 3)
- MYL4 (myosin light chain 4)
- MYL6 (myosin light chain 6)
- MYL6B (myosin light chain 6B)
- MYL9 (myosin light chain 9)
- NAPA (NSF attachment protein alpha)
- NEB (nebulin)
- NEFL (neurofilament light chain)
- NFATC1 (nuclear factor of activated T cells 1)
- NFATC2 (nuclear factor of activated T cells 2)
- NFATC3 (nuclear factor of activated T cells 3)
- NOS3 (nitric oxide synthase 3)
- ORAI1 (ORAI calcium release-activated calcium modulator 1)
- ORAI2 (ORAI calcium release-activated calcium modulator 2)
- ORAI3 (ORAI calcium release-activated calcium modulator 3)
- PLA2G4A (phospholipase A2 group IVA)
- PLCB1 (phospholipase C beta 1)
- PLCB2 (phospholipase C beta 2)
- PLCB3 (phospholipase C beta 3)
- PLCG1 (phospholipase C gamma 1)
- PPFIA1 (PPFI scaffold protein A1)
- PPFIA2 (PPFI scaffold protein A2)
- PPFIA3 (PPFI scaffold protein A3)
- PPFIA4 (PPFI scaffold protein A4)
- PPP3CA (protein phosphatase 3 catalytic subunit alpha)
- PPP3CB (protein phosphatase 3 catalytic subunit beta)
- PPP3R1 (protein phosphatase 3 regulatory subunit B, alpha)
- PRKCA (protein kinase C alpha)
- PRKCB (protein kinase C beta)
- PRKCD (protein kinase C delta)
- PRKCG (protein kinase C gamma)
- PRKCZ (protein kinase C zeta)
- PRKG1 (protein kinase cGMP-dependent 1)
- PTK2 (protein tyrosine kinase 2)
- PTK2B (protein tyrosine kinase 2 beta)
- PXN (paxillin)
- PYGB (glycogen phosphorylase B)
- PYGL (glycogen phosphorylase L)
- PYGM (glycogen phosphorylase, muscle associated)
- RAB3A (RAB3A, member RAS oncogene family)
- RASGRF1 (Ras protein specific guanine nucleotide releasing factor 1)
- RASGRF2 (Ras protein specific guanine nucleotide releasing factor 2)
- RASGRP1 (RAS guanyl releasing protein 1)
- RASGRP2 (RAS guanyl releasing protein 2)
- RASGRP4 (RAS guanyl releasing protein 4)
- RHO (rhodopsin)
- RIMS1 (regulating synaptic membrane exocytosis 1)
- SLC17A7 (solute carrier family 17 member 7)
- SLC8A1 (solute carrier family 8 member A1)
- SNAP25 (synaptosome associated protein 25)
- SORBS1 (sorbin and SH3 domain containing 1)
- SORBS3 (sorbin and SH3 domain containing 3)
- SPHK1 (sphingosine kinase 1)
- STX1A (syntaxin 1A)
- STX3 (syntaxin 3)
- STXBP1 (syntaxin binding protein 1)
- SYT1 (synaptotagmin 1)
- SYT5 (synaptotagmin 5)
- TCAP (titin-cap)
- TLN1 (talin 1)
- TMOD1 (tropomodulin 1)
- TNNC1 (troponin C1, slow skeletal and cardiac type)
- TNNC2 (troponin C2, fast skeletal type)
- TNNI1 (troponin I1, slow skeletal type)
- TNNI2 (troponin I2, fast skeletal type)
- TNNI3 (troponin I3, cardiac type)
- TNNT1 (troponin T1, slow skeletal type)
- TNNT2 (troponin T2, cardiac type)
- TNNT3 (troponin T3, fast skeletal type)
- TPM1 (tropomyosin 1)
- TPM2 (tropomyosin 2)
- TPM3 (tropomyosin 3)
- TPM4 (tropomyosin 4)
- TRPC1 (transient receptor potential cation channel subfamily C member 1)
- TRPC4 (transient receptor potential cation channel subfamily C member 4)
- TRPC5 (transient receptor potential cation channel subfamily C member 5)
- TRPC6 (transient receptor potential cation channel subfamily C member 6)
- TRPC7 (transient receptor potential cation channel subfamily C member 7)
- TRPM2 (transient receptor potential cation channel subfamily M member 2)
- TSPOAP1 (TSPO associated protein 1)
- TTN (titin)
- UNC13B (unc-13 homolog B)
- VAMP2 (vesicle associated membrane protein 2)
- VCL (vinculin)
- VIM (vimentin)
